# MXI1 (part 3 of 4)

Organism: Homo sapiens
Source: Harmonizome dataset ENCODE Transcription Factor Targets
Set type: transcription factor
Association: target gene-transcription factor associations by binding of transcription factor near transcription start site of gene
Measurement: transcription factor DNA-binding by ChIP-seq

MAX interactor 1, dimerization protein. Expression of the c-myc gene, which produces an oncogenic transcription factor, is tightly regulated in normal cells but is frequently deregulated in human cancers. The protein encoded by this gene is a transcriptional repressor thought to negatively regulate MYC function, and is therefore a potential tumor suppressor. This protein inhibits the transcriptional activity of MYC by competing for MAX, another basic helix-loop-helix protein that binds to MYC and is required for its function. Defects in this gene are frequently found in patients with prostate tumors. Three alternatively spliced transcripts encoding different isoforms have been described. Additional alternatively spliced transcripts may exist but the products of these transcripts have not been verified experimentally. [provided by RefSeq, Jul 2008] (NCBI Entrez Gene Database, 4601)

Genes, continued:
MIR1306, CTCF, ODAM, PLEKHM1P1, PMM1, DNASE1L1, NAGA, EPHB3, DDN, KCNC2, CNBP, GNS, MCU, FXR1, CAGE1, HIF1AN, PCID2, INTS11, DNAJC24, MAP3K8, AKR7A2, NOL4L, IRX4, MIR760, CABLES2,
MSANTD4, FIMP1, FGF11, KMO, PGRMC2, FMO5, CPT1C, CHUK, EGFEM1P, EXOSC10, MCFD2, MAGI2, MTDH, EFCAB13, PUDP, AK8, FGR, CACNG4, FANCC, CNOT3, PPP2R1B, HOXB7, CXCL2, PGAM2, CHM,
LDHB, ATP5F1A, GCA, PAQR5, HPCA, GNG8, KIAA0930, MIR936, LRR1, MIR1324, METRNL, ATP6V1G1, DNAJC12, DENR, BBS9, ENO2, AMD1P2, RETREG3, AKT1S1, MZF1, C14orf180, GCAT, NAA16, PARP14, PRDM16,
PMS2P4, NDRG3, ENO4, DLEC1, NMRAL2P, GCH1, GPR150, ECRG4, MLF1, XTBD1, LYPLA2, PLEKHA7, DNASE1, PBDC1, CDC42SE1, AMOTL1, CFC1, ARSB, CD52, DRC7, B4GALNT3, C11orf86, PAK3, LINC00112, PDPR,
CTSE, ATP13A3, POM121, APOBEC3B, ADGRL1, PCNA, ARHGDIA, MCIDAS, NWD1, GANC, MC4R, CTR9, MRTFB, IL5RA, PLK1, DCAF17, NDUFA12, PRORP, HADHA, CYREN, MATN2, KIFC2, CENPO, CNR2, DGKA,
FHIT, INTS6L, LRRC71, LIX1L, ARL3, LIAT1, KCNG3, EPHB6, NUMB, CFAP221, KXD1, ACO1, LPL, ENDOD1, CIART, GPX4, GINS2, CPNE3, NDST2, E2F7, LINC00494, CPVL, HM13, MOB3A, HSD17B14,
COX11, PFN4, CD226, ADAM15, MIR486-1, AK1, LOXL2, MIR3678, KRABD3, C6orf141, FKRP, MAL, CPXM2, EGR2, GRIN2D, LYSMD2, MAX, TMEM266, MIR203B, RTRAF, GLYR1, GTSE1-DT, MGMT, CAB39, CITED2,
FBXW5, MRPL27, NRCAM, FBXO46, LRPPRC, AFF3, ETNPPL, AGO4, NR1I2, PPARGC1B, NME2, CCR1, IGSF9B, ELOVL5, PARG, GRAMD2B, CBY1, ABL1, MIF4GD, DDX56, EIF4EBP3, BLNK, KIF25, HERC3, CD276,
GLI2, AKAP5, LMAN1, GLOD5, ARHGEF37, NADK, MIR4523, MRPS27, CHRNB4, GSTK1, PHF1, ARHGEF12, HSPB6, LGALS8, NDRG2, CENPB, C4BPB, NEDD1, SAXO6, H3C3, APRT, NAA50, NSDHL, FBF1, CAPN10,
KRTAP10-4, MT1A, CHMP4C, FCHSD1, MIR622, LOC440600, JCHAIN, GIT2, PLXNA2, PIGA, EIF3M, LOC400548, HAPSTR1, FN3KRP, CCNE2, HINT2, H2AC19, FAM184A, NUP210P1, HAND1, NABP2, IL1R1, LIN7C, DUSP1, ABCB9,
EMID1, B3GNT6, ENO1-AS1, MIR425, NGDN, LCOR, GATA5, DHX35, CYBA, C3orf62, IGSF3, MICU1, GTPBP10, CAMSAP1, FAM24A, CHST10, NAGS, GPR157, PLEKHF2, IMPA1, CPOX, NPL, CRACR2A, FRMD6, MIR1248,
CNP, C17orf75, LPIN3, BPHL, CBL, JSRP1, KSR1, FOXP4, NR1D2, CNIH2, ARHGEF40, GOPC, ING5, IL23R, MAEA, TASL, AMFR, DENND3, BNIP5, GSTCD, C1orf94, PLPPR3, MIR3692, LINC02878, PLXNB2,
CTBP1-DT, HAGH, ATP8B1, OAS3, MLNR, FAM120A, HMG20B, ALG14, ORC1, PLEKHA6, LOC100130093, NABP1, HOOK3, MAP7D2, CHD4, PPP1R9B, LINC00862, LOC283683, DEDD2, NMNAT1, ARHGAP9, BBC3, DHX58, PLEKHH2, NOS2,
NAA35, HSPA1L, VSIR, MIR181D, MRRF, PRECSIT, ANKLE2, H2AC18, BTBD1, FAM120B, FNTA, LOC100129083, AKAP11, ORAI1, OCIAD1, MCM9, JAG2, E2F1, PLEKHF1, NIN, BLOC1S3, GTF2IRD2, LOC102288414, CNPPD1, CD3D,
B4GALNT1, CDHR5, CENPM, LINC00273, GLI4, PCED1A, KLHL11, PCMTD2, MAD2L1, CHD9, CIAPIN1, MIR4738, MIR4767, DXO, PDLIM4, EIF3F, MIR4522, LOC100129361, GFM1, GNG12, MFAP3, OS9, OR6Y1, GLO1, PAOX,
BPIFB4, MIR3615, ARHGEF6, NDUFS4, CLU, LINC01011, BOC, MXI1, LGR6, DUSP19, OSBP2, MRPS30, CDC37, HAMP, ANKHD1-EIF4EBP3, MRPL1, EPB41L2, PIGB, DKFZP434J0226, FOXJ2, EFNA1, LOC100507557, PBXIP1, FLOT1, IRAK4,
PINX1, LMO3, NLRP14, PICSAR, CEBPZ, NR1H3, LOC642846, OTULIN, PANX2, NUDT18, EFEMP1, IGFN1, COPB1, BCL9, NOL8, CLPB, PCDH10, ARMCX3, BACC1, RETREG2, GTSF1, ACADM, CORIN, FSCN2, CLIC6,
MRPS25, PDCD6IP, NCF4, CARF, PPME1, CACNA2D1, MIR3155B, MEST, PDPN, GHR, ADAMTS18, IFT25, EP400, MED26, AMT, LINC02913, MIR4750, AFAP1, CHRNA3, MAPKAPK5-AS1, SACK1G, GAPDHS, C22orf42, DDR1, PPM1K,
GALNTL6, DDX19B, HSD17B7, EPS8L1, ADHFE1, CCNT1, ACOX3, PRDM15, CATIP, CRISP2, ITGB7, IL7, HSP90AB1, P2RY8, CHMP1B, DENND1A, P2RY6, CCDC175, C11orf58, OSBPL8, PLEKHB2, MT1IP, ATG9A, LOC100507217, MAP3K6,
MAN2A2, C19orf44, CPSF6, C15orf40, COQ7, CCDC78, KDELR2, ODAD3, CLTB, KIF2A, FREM2, CES1, LINC00221, GLRX3, DENND2D, FCSK, H2AC17, KCNN4, ABR, DSEL, PEX1, COL4A4, POLI, MOCOS, GPD1,
DRC9, CPNE7, GNL3L, BUB1, CHPF, PPTC7, C1orf52, CEP76, AP1S2, DUSP23, NOL10, NCF2, NXPH1, PKP4, ACIN1, OAS1, AHI1-DT, ARHGAP31, FAM66B, NEUROG2, FZD10, CHERP, OAZ2, EZH2, MIR3936,
FASTKD2, OFD1, LAMTOR4, SPACA9, ELOVL6, DNAJC14, POLR2J, BARD1, GARIN5A, NCCRP1, NAA30, GNA15, GLUL, CHST6, NUP107, MEN1, CUTA, CDKN2D, CXXC4, FRMD5, DDX42, CDH2, MIDEAS, CFAP184, OPRD1,
HP1BP3, SLIRP-OT1, MARCHF7, ARV1, NRGN, C15orf61, KAT6B, GSPT1, MCRS1, DDX60, HDAC1, KBTBD11, FKBP14, LNX2, CFAP300, FUT4, CCND2, AKR1B10, KANK4, CMC4, KLF13, MIR1252, MIR4505, ACTR2, ATP8B4,
OASL, LAG3, ENTPD8, HMX1, HSPA5, MRPS11, NLGN1, PLEKHA8, CDK9, SLC49A4, MED6, MIR183, LOC728743, ITPK1-AS1, PLAGL2, KCNMA1, CACNB3, MAFA, OTP, PHF8, CSMD3, CEP126, HOXC4, POLDIP2, EBAG9,
HMGB3, CENPH, DDX25, NEO1, PCNX2, FBXO3, NFATC2IP, EIF4H, NCK1, MIR199A1, ANKMY2, CSNK1G2, MRPS12, DNAJC8, EPSTI1, EEF1A1, PLAT, CGN, BCCIP, FOXA1, FAM124B, CFAP107, CLVS1, CEP295, PCCA,
BTLA, PPAN, ZSWIM9, INPP5F, DDX24, DNAJC6, G6PC1, CBX2, ASB15, KIAA0825, ALG10, SHISAL2B, AKR1B1, C1S, HAS2, HNRNPA3, PLSCR1, ANAPC5, PRICKLE3, KDM2A, C3orf18, MCPH1, LEMD3, DPM3, FAM32A,
IRF4, DNAJB12, ETHE1, KCNJ18, NME1, PCGF2, NICOL1, ANAPC15, PRKCSH, ATXN1L, KCNK12, ANAPC16, BLOC1S6, ACTN2, GIMAP3P, H1-2, LOXL1, MSX2, EXOC3-AS1, CASP10, CAST, DNAAF5, CHSY1, PKNOX2, RBIS,
KDM1B, KLF16, NOXO1, NAGK, FBXO25, FGFRL1, PDSS2, AVEN, LOC646903, NFXL1, PEMT, PEPD, NDUFB2, MAP2K1, KTN1, METTL23, ASB5, MIR3155A, PATL2, CAHM, INTS12, FDFT1, IMMP2L, MTMR9, CEP15,
LINC01547, MIR4310, CDK3, HOMER2, CYP11A1, BCDIN3D, GTF2H2C, DYSF, DAXX, HLA-DPB2, CRNKL1, C19orf48P, CFAP20, LOC100270746, KCNK1, MTPN, CLSPN, LMTK1, FNBP1L, ENOX2, KIF1C, FBXO38, GNAL, MFAP3L, FNBP4,
COBLL1, DBT, GPR20, CCDC137, PDE9A, P2RX4, HSPA12B, PCNA-AS1, HOXB9, LINC00239, DNM3, BBS2, GLCE, GPR158, GEMIN8, LOC375196, GTF2E1, PART1, CADM3, CDC7, EPHX2, MIP, KHNYN, DPY19L2P3, BRD9,
NLRC4, SVBP, PIH1D1, DTNBP1, MRPL39, NEFH, METTL25, FDX1, LOC727710, MAN1B1, APP, CLTA, PLXNB1, KLHL25, NALF1, ATRN, CPT2, ABHD16A, BCAR3, PLXNA4, MPLKIP, ATOH1, COX7A2L, SIRAL1, JAZF1,
LRRC40, KCNAB2, PPP2R2A, EPHB4, NKAPD1, N4BP2L2, H1-3, MRGBP, MYB, FLRT2, C6orf52, POU3F3, LAGE3, NRSN1, MAST1, MRFAP1L1, PROB1, GOLGA7, CMTR1, METTL14, MLLT11, ADAMTS9, PDGFA, FZD6, PROCA1,
DYRK3, POLR3B, DHX57, FZD5, EVC2, PRMT8, LRRC32, GIGYF2, IRF2BP2, MTRR, GDF9, INCA1, DYM, NDRG1, CIMIP2C, AKAP1, CD14, PPIG, MXRA8, CIPC, KCTD9, ARHGAP24, BMP7, NTMT1, PLK2,
OR9G1, NDEL1, PARS2, MED31, MYOCD, AKIP1, FBXL13, MARK1, MIR615, LOC100129046, GPR68, CD300A, MAP3K1, ARHGAP19, PLEKHA2, MZT1, CREM, ITPKC, AHCYL1, CES3, AGO1, NHLRC1, GALNT11, EPOR, COMMD4,
BAHCC1, HSPB8, CTSO, MIR639, MTERF3, BCL9L, FKTN, ATRIP, E2F2, NDFIP2, CLN5, PPBPP2, ERGIC2, PRKAB1, GPR108, ALKBH4, CHEK1, PIGT, CTXN1, KLHL6, MYCBPAP, PARD3, B3GALNT2, NCAM2, MINDY2,
EFCAB6, ANK3, OGA, C5AR2, RIDA, MIR19B2, LOC729966, ATP13A2, OSGEP, PLEKHG3, CCDC81, DOK1, DRAXIN, NRP2, PPP1R36, NEFL, GRM8, DUSP7, ACP6, DBX1, CRMP1, KLHDC9, DPF1, CCDC141, SNORD138,
AMZ2P1, H3C10, AGXT, MINDY4, DCAF13, ELMO2, IGFBP1, IKZF4, FAM120AOS, LINC03033, EXOG, DNAJC27, MIR4453HG, NSMCE2, LOC401463, PCNP, FSD2, ARSL, MED30, PHKA2, EIF4G1, PPFIA4, DDX47, DCTN4, KCNB1,
MID1IP1, APCDD1L, BCO2, POLR2D, POLR2G, HADHB, DDC, DLG3, IFNGR1, PPP2R5C, CTBP1, BRD1, CFAP92, PITPNA, CHD5, PKM, LINC00471, NOL11, ATF1, GPRASP2, CD99P1, AGAP2, ARMH1, CDC42, MIR4664,
CSMD1, MIR130B, LSG1, LRRC4, POGZ, DOCK8-AS1, MIR300, MIR4439, MAP2K5, PMEPA1, HSPA4L, ARF4, ACBD7, CEP72, GAA, KIF27, DHPS, DZANK1, PPCS, MIR564, MARCHF11, ANKRD17, CDCA4, ADAM1A, ERC2,
GTF2H1, GORAB, ENPP3, NSL1, ITPRIP, GRPEL2, CHST3, ARL13B, MIR191, ITPR2, CTNNA3, DKK2, MCAM, PLEKHA3, GRM1, NUP93, NOA1, KIAA2013, DAPK1, POGLUT2, FAM27C, MARVELD2, MIR4799, ALOXE3, NOB1,
CCKBR, GRTP1, JPH1, ARMH3, AP3S2, ACVR1B, FZD7, NEK4, POU4F2, CRADD, PPP1R13B, MOB1A, ARMC7, FAIM2, EIF4G2, MYLK-AS1, CANX, ALOX12, POF1B, PCDH7, MT1E, NPPA, FAAH2, IQCN, MATCAP2,
HSH2D, GPRASP1, IFT81, ARHGEF26, ABCC8, B9D1, ANKRD63, ERICH6B, FBXL20, HLA-DOA, L2HGDH, KLF12, EIF3G, HAPLN1, PATL1, ESYT3, DDX11L10, MIR144, IKZF2, NPAT, NFIL3, ORC2, ACSL1, HELZ, N4BP1,
BHMT2, MTTP, CTH, FAM131C, MYCN, POU2F2, GSDMD, ADAMTS6, CCDC127, MEX3A, ESYT2, MIR3158-1, LOX, CYB561A3, CLECL1, DLGAP1, PHF21A, KRI1, ADM2, PMPCA, MOSPD3, FAM225B, LRRC1, LOC100129620, DDX49,
KTI12, PPP1R12B, DDRGK1, EVI5, DSCR8, LINC00309, CARHSP1, CD200, NKAIN3, ABHD13, LTA4H, ABCB4, COA8, NOP9, PPP3CA-DT, NDUFS5, GRIP2, CRKL, PDP1, FLJ36777, PEF1, EPN3, ADGRF2P, CARMIL3, PCSK4,
HSD52, NCBP1, PDXK, H2BC20P, GPR37L1, POPDC3, EMX2, NDUFC2-KCTD14, DHRS7, LMNA, MAPK14, BRD8, SLX9, GIN1, CCDC144CP, DYNC1I2, HAT1, DNAH11, KIF1B, GABRA5, NRBP1, H2BC13, DNAJC13, MAZ, PJA2,
ACTL6B, FOXD2, GPER1, PRKCB, MAP2K3, FMN2, LOC100289511, CADM2, FANK1, DST, LRIF1, ID4, LDB2, NICN1, LIN52, MDH1, ARID5B, FIZ1, MIX23, PCTP, DNAJA2, ALX1, ITPKB, DOLK, B3GNT9,
ENOSF1, ICAM1, MYOM3, ARHGAP39, ARFGAP3, DYNC2LI1, ANKRD31, BACH2, MIR4325, LOC100128076, ELOVL3, MBD2, KDM5A, MARS1, POLR2E, MELTF, B3GNT2, FERMT1, GLRA3, POLR3GL, CADPS, KISS1R, PCGF5, APH1A, BIVM,
FAM219A, FLI1, GALNS, IRS2, NRBF2, MIR3936HG, MIR148B, MMP16, BCL2L13, OR2F1, HAUS3, MAP3K13, ACY3, FBXO7, IFI16, PDK1, ATL3, CENATAC, GPR161, CFAP43, BRCA2, CYCS, GABRE, ATP6V1C1, ARPC5,
ENPP5, GLRA1, ABLIM3, TENT4A, FAM138D, NR6A1, COX18, PPP1R37, AICDA, CDC14B, GUCA2A, C2CD4B, MRPL21, CCDC14, CRABP2, DENND10P1, LOC100505666, MED7, AMPD3, AKAP13, GFRA4, MIR3664, B9D2, ABHD3, PICK1,
ADPGK, PKHD1L1, MIR33B, PRDM10, CDK5R1, ATL1, PAM16, NAALADL2, CDIN1, HPD, NDUFS6, ADAM2, AGO3, PHC2, MIR766, NUTF2, CPM, DNAAF2, BET1, GUCY1A2, PRDM12, HAL, CHCT1, CNIH1, DDX41,
DUSP18, MIR124-1, IGF2BP3, GLB1, MIR3142, DNAH9, LIN37, PAX9, ILDR2, LINC02875, NIPSNAP3A, PAH, FAM131A, PI16, DPYD, NDUFAF5, ABHD8, IDO1, BCL6B, B4GALT6, FBXO44, CA12, PROM1, MINDY3, MIR4633,
CCDC88A, OPRM1, ATP2B2, POLR1A, MOSPD1, CENPW, MITF, KSR2, GPNMB, HYPK, IGSF22, PRG3, KHDRBS1, GMFB, ABCA12, NACC1, BCLAF1, TSLIG3C, JTB, MNX1, COX6B1, AMOT, FPGT-TNNI3K, B4GALT7, FRAS1,
BRIX1, LRRC42, ASIC2, P2RY13, JOSD1, IL10RB, KCNK10, OLA1, QTMAN, HES2, MYZAP, WHRN, GAL3ST3, COPZ2, ARIH2, ABCC4, ALKBH3, PLA2G3, ENSA, ARHGAP45, CFAP299, IFI35, CREBBP, MAN1C1, APOC4,
C1orf226, MRPS31, LMO4, GPI, ENTPD3-AS1, HTATIP2, GABPB1-IT1, ELF1, NAT16, MIR20A, KMT2C, KIF23, C10orf53, BATF, CCDC148, ATP7A, CDA, DCLRE1B, ATMIN, CDC42SE2, FOXP1, HCRTR1, DDX59, TAFA4, A1BG,
KCTD7, GALNT16, KPNA5, MAD1L1, CFAP263, MATN3, HMGN4, PLPP6, LOC100506469, PNMA8A, ENC1, DCUN1D3, P2RY2, CBX5, CDH11, MEGF6, EMP3, PPP2R5A, NSUN5P1, GPHN, FBXO30, DIAPH3, KCNA3, NOD1, GTPBP6,
GMCL1, NSFL1C, OPA1, FLT1, NKX2-4, GABPA, SPOUT1, KLHL9, MAD2L1BP, GAS5, MR1, HES1, OR52A1, ARFGAP1, LOC100499489, PIGP, MYOF, C4BPA, GAPVD1, DDX28, EPHA2, H3P6, CUL4A, PNPLA3, CHMP4B,
CA2, PRDM6, NPEPL1, CAND2, FRMD3, ALOX15B, MCMBP, MRC2, BBX, BCAS3, DEPDC1B, LATS2, KMT2E, LINC00472, LOC648691, DISC1, ATOX1, ING3, PAX6-AS1, COL4A2, NOS3, PDCD4, NDUFB10, FARP2, HSD17B12,
MED13L, AGFG2, ERCC6L, HSPA6, OPN1SW, EEF1B2, GSN, MDM4, NR1D1, CFAP97D1, DUOX2, BICDL2, PCDH1, PAX2, KLF14, CDC27, PROKR1, FAAP100, LOC728323, CREB3L4, KRT16, PDE3A, HES5, CD9, CR2,
MYO7A, GRHPR, ARPC4, MIR586, CST7, LIPC, ESPNP, PPP1R12C, POR, AKAIN1, EXD1, BROX, MIR1245B, MTHFD1, FAM199X, CREBL2, DAZAP1, PRKCA, COQ6, GPHRB, MAP3K15, PACRG, LYRM7, MIR1236, GPR180,
POLR2I, IPO9, DRC11, NCR2, COMT, GPATCH2L, GPC4, CLDN5, FYB1, IMPDH1, PRDX5, LYPD6, KRTAP19-4, LINC00612, FADS1, IZUMO4, NIPAL3, PDGFRL, KRTAP10-6, MIEF2, CELF3, DYDC2, ACSL3, HEXIM2, CCNJ,
MARS2, HSPA13, HSPB9, ASB8, ALDH6A1, MAP2K6, MBOAT7, DPPA4, ARPC3, JUND, GATA4, DHRS4L1, SACK1F, DNM1L, H2BC10, COQ3, MRPL55, LEPROT, PPIEL, IFI44L, INPP5A, SNHG28, ADAM29, GGH, GNL1,
GNE, BMP4, BBS1, APEX2, ANKRD13C-DT, PPM1N, MOCS2, MOK, LOC153684, LRRC75A, COG6, FBLN5, CABYR, AP2A1, CARD19, MRFAP1, PLPPR2, AXL, DENND1C, CHD1, KAT7, ERCC3, CDCA2, MYL5, CDC42EP4,
NMBR, FBXO4, ARL2-SNX15, KIF20B, LOC149950, DUSP10, BACH1, ITM2C, PRDX6, PIEZO1, CNTLN, C20orf173, NPLOC4, DNAAF4-CCPG1, GNAS-AS1, CER1, DGKH, PRAME, AP3M2, CRYM, MIR4783, LNX1, FAM174A, KIF21B, DNAJA4,
C12orf75, NEIL1, LOC283335, MIR210HG, CTSZ, GNG3, APMAP, PROSER1, HEBP1, FBXO39, HACD3, ATG16L2, KBTBD6, EFS, CZIB, GLIPR1L1, RIOX2, MIR221, NUS1, NEXN, HMGA2, AKT1, ARF1, ATG14, ALG2,
CMPK2, HINT3, CHCHD2, FOXK2, CCNYL1, MIR210, FLJ21408, RUBCNL, ANOS1, PIK3C2A, NDUFA11, GPR6, EGLN3, DMXL1, PNPLA8, CIDEA, ATP2A3, DLX5, ARHGDIG, ANXA2R, COPS6, NUP54, PCYT2, CAMK1D, ABITRAM,
LOC100630923, GSTT2, EFCAB14, HSPA2, CTDP1, MIR638, DES, LINC01590, PABPC5, ADNP2, YJU2B, COL6A4P1, MZT2B, C21orf91-OT1, NGLY1, ACSF2, ACLY, MKS1, DPM2, PC, MPV17, HMGCL, GPATCH8, HINFP, LRRC2,
FOXN1, MICALL1, HSPG2, BTN3A2, PABPC4, MIR4729, MRPS6, CRB3, GET4, GPC3, DUSP26, PPP1R15B, MIR1-2, ATG2B, ABHD15, MIR20B, MCM3AP-AS1, AUTS2, LOC399815, CFI, MXD4, LOC100507373, CLK1, HTR4, ABCD4,
AANAT, KHDRBS3, MKRN2, METTL21A, HSD17B1, GOT2, AP1B1P1, NAPSB, LPP, FPR3, ENTPD6, PLAA, LRRC8B, MTAP, ATP1B1, ADCY5, GGT5, COQ4, KDM2B, C8orf44-SGK3, MT1F, MRPL9, EPS8L3, APPL1, DPY19L2P2,
ANKRD26, HPCAL1, IFITM2, MIR4794, NPHP1, IFNAR2, NKX3-2, FAM220A, ADA, PLEKHB1, KIAA0040, PARK7, MGAT2, PRMT6, H2BP2, CHRD, GNG5, EIF3H, COL19A1, PDE4D, FKBP5, COG4, ARHGAP8, CDK10, MIR100HG,
LOC151484, HBS1L, AK2, ARL16, C19orf25, ARL14EP, GPR171, IDS, GLS2, DYNC2H1, MITD1, PCYT1A, DGUOK, PRICKLE2, MESP2, IKBIP, CCAR2, NET1, MALAT1, PHYHIPL, COL4A5, PLSCR3, PER1, PACSIN1, P2RX5-TAX1BP3,
KRTAP10-2, N4BP2, PDK4, ADAMTS9-AS2, COX19, BAIAP2, MRPL50, IL17C, HSBP1, NEUROG1, CPNE1, GPT, EXOC6B, ADSS1, GDE1, PARP1, LBH, PCBP2, CYP4F3, GPANK1, MYO9B, CNOT1, MIR449A, CCDC50, NOL3,
ACOT6, C19orf12, LOC100505782, BRF1, NAGPA, MYO1F, KIAA1958, PCLAF, MIR338, AP1AR, HOXA5, B3GALT4, GTF2A1, MYO19, FRG1, TENT2, TEKTIP1, HAPLN4, KBTBD7, ATXN7L3, L3MBTL3, CPSF4, LMO1, FCHO1, BICD1,
ANXA11, CMC1, LMAN2, MAN1A1, ATP6V1F, MLLT6, PAFAH1B1, CLSTN1, NCDN, CCDC43, GATD1, E2F3, PPP1CB, MED17, KRTAP21-3, CECR7, BLOC1S4, CDK5RAP3, KIZ, MBL2, SPEN-AS1, FKBP8, GNG13, CFAP141, HYLS1,
OLIG2, CHTOP, DTD2, E2F5, CNOT7, DCBLD1, H1-9P, SLC61A1, CPO, MIR31HG, SLC71A3P, GPR137, BOLL, ADAMTSL4, ABCD2, IFT52, DOT1L, MBNL1, DPY19L2P4, PPT1, MARVELD3, C6orf132, OLFM2, CCDC180, GALE,
C1orf220, PLXNC1, ANXA9, MIR138-1, POLR3K, LIMA1, AIDA, FAM241B, EGR4, CA5BP1, DMTN, ETNK1, SLC67A2, GATAD2A, H3C4, HEXIM1, PLPP4, EFCAB7, FKBP1A, ERCC6L2-AS1, EZR, CCDC88B, ISM1, MIR3622A, BRME1,
NPPB, NADK2, CCBE1, CTNNA2, GJA3, NAA15, KCNE4, MIR3609, FBXL12, PLEKHA8P1, NREP, PRKCI, BIRC5, ACTR3B, BCLAF3, IPO11, C7orf25, FARS2, MTMR2, C2CD5, FLJ45079, DHRS7B, ERBB3, MYDGF, HEMK1,
PAX7, AKR1E2, LCLAT1, NANS, MIR4317, COMTD1, PLEKHO1, MMP2, BZW1, NSUN2, GALNT9, IRAK1BP1, MSH6, CWC22, ORMDL3, CRB1, AMZ2, PGK1, MIR17, LTB, GNAI2, ATP5F1B, PLCG2, ANKRD16, MIR1914,
AKAP6, HPSE, ANKRD49, BRAF, ABHD17C, ELP4, GPR143, CFAP46, ASB7, LINS1, MMS22L, APPBP2, CCR8, ABCB10, OLFM1, KANSL1, NEK7, CCDC126, ATP1A1-AS1, FITM1, INSIG2, BTC, CCDC39, NSG1, LTAP1,
FHOD1, MIR4536-1, ANGPTL6, GAR1, ARHGEF10, LINC00200, MIR3622B, PIK3CD-AS1, DKFZP434A062, PKIB, NKIRAS1, PRLR, MMAA, FRMD8, CMPK1, H3C12, B3GNT8, ARPC1B, CFLAR-AS1, PI4K2B, ADCY7, CNTNAP4, INHA, KHDC4, MAGIX,
KLRC4-KLRK1, DDIT3, MPP4, APLP2, BCOR, CFAP70, CDKL1, COQ10B, DZIP1, RIOX1, PHACTR4, GRIN3A, DEGS2, IFT172, PPFIA1, PRDM10-DT, KLHL27, NDST1, PRKX, LINC00482, CEBPD, IL32, MX2, EML5, OSBPL11,
TMEM94, VPS26C, MIR3925, LOC284648, C3orf49, CARTPT, HRAS, NPB, PODXL2, KL, KIF24, EDF1, KIRREL2, FUT9, NOTO, DONSON, KLRC4, IMMP1L, INPP1, LIX1, CNKSR2, CATSPERT, DHRS4, DDI2, CD209,
BTN1A1, PPP1R15A, CDRT15P3, LOC440028, DCAF7, FNIP1, COX10, CFL1P1, ENTPD1, LY6E, HNRNPA1, E2F6, CHMP3, LOC389906, CLXN, PGM2, IGSF9, LUZP1, ITPK1, MIR548C, C11orf91, JHY, MYO1H, FAM168B, HSF2BP,
HIGD2A, PLEKHG5, ERCC2, CLIC3, AJUBA, MAMSTR, ADIPOR1, CCDC9B, OLIG3, PNKD, G6PD, KLF8, CETN3, CDK5RAP1, FCGR2A, MYORG, FARP1, FEM1B, B3GNT1, ABLIM1, FTSJ3, METTL9, CDK1, ICAM2, APBB1,
LOC284395, DDX39B, AADAT, SLEAR, CUX2, ADAMTS14, GPX1, CD80, LOC283194, OR51A4, DLG4, NBN, EGFL7, DGCR5, DENND11, LYSMD1, GBF1, CREB1, AP1M2, ITGA1, HOXA7, MAVS, CFAP68, ABHD10, MIR4492,
MIR3184, MIR30C1, NUDCD1, MMP23B, LOC440434, PNPLA6, CKAP5, GREM2, KLHL42, ICMT, ABCB6, MIR4442, KRCC1, FIRRM, MKRN3, LPAR3, LOC100288748, C6orf118, ANKRD20A2P, FAM174B, FXN, AACS, SIRAL2, MCL1, IL13RA1,
CAMKK2, GIMAP8, LIPT1, ARRB2, CD19, PABIR1, ITGA3, EME1, MIR34B, MIR1322, CALHM1, GRINA, FOXA3, EFL1, BTBD8, MOGS, HMGA1, FLJ30679, MIR196A1, GRSF1, HIVEP2, FBN1, PIAS4, FIBCD1, METRN,
GPRC5A, CORO1C, DVL3, PPP1R3E, NAA25, GNRHR2, LGR4, KRT86, IL6ST, PAX6, NDFIP1, FAM20C, PHF7, CMTR2, CCDC136, HMGXB3, COL4A1, NUFIP2, LOC100289495, ADORA2A, NFKBIZ, FRS3, IFI6, ECHDC2, NDUFA9,
MIR561, POU6F1, PAPOLG, IDH3A, FNDC1, MEX3C, COLGALT1, LAMP5, PCCB, KCNH1, CGB7, LOC100288181, MED15, BOLA3-DT, MAP2K7, LOC101928991, AADACL3, C8orf82, DPP3, G3BP2, C22orf39, ERBB2, BHLHE41, MIR124-2, NFYA,
GLCCI1, H2AZ2, LRRC14, EXOSC4, CFAP119, INTS9, HNRNPA2B1, PKN1, PGM1, FAM133B, PKIA, NFIX, MFHAS1, CARD11, KCNH2, PAQR3, L3MBTL1, MIR4669, PELI2, CCDC6, NRM, IGFBP4, ARID3A, DUOXA2, LOC91450,
ACOXL, PPP1R3C, CTSC, FBN3, ANKRD52, ACTA1, NXT2, C11orf16, JPH3, ARHGAP42, FGF5, EVA1C, GPR18, ITGB8, MCOLN2, AMN, CCNB2, C8orf33, HIPK2, MAN1A2, LRP1, DOHH, PPIA, LGALSL, CTNNA1,
IFITM5, CD8B, LOC100192426, KLF3, LOC257396, NDUFB5, NUP58, EEA1, GRIPAP1, MROH1, GRIN3B, EFNB1, CITED4, PHOSPHO2-KLHL23, LOC100128398, EYS, APBB3, NAXE, FGD6, ANGPT2, DACH1, GLB1L3, LACTB2, FBXO45, NPHP3-ACAD11,
MIR219A1, HAUS5, MTNR1A, LOC100506178, LEPROTL1, PIK3R6, NCK2, DCBLD2, ADGRE5, OIP5, HBZ, COQ10A, MIR4256, ADGRA3, ANKRD42, MCM3, FLT3LG, POLR1E, CASP8AP2, PNN, STPG3, NDUFB8, MTSS2, MDGA1, JUP,
F2RL3, NOL12, LGALS14, BTBD10, BCAM, ANKRD54, C1QL1, CCN1, HSPBP1, ADPRH, CLN8, CBY3, DNAI7, KGD4, OSER1, CPTP, MIR3944, KIT, CDKN3, IWS1, C16orf90, OSBPL6, ASXL3, MED12L, BTBD7,
CDC25C, EID3, PRDX1, ANKS6, ERICH6, PCSK5, MIR30B, MIR142, BEND3, LETMD1, MAP1A, KLHL32, B3GAT1, DTX3L, GTF2IRD1, POP4, C3orf80, CCNJL, ASTN2, MIR935, ANP32A-IT1, DAG1, NRF1, APOC3, PIK3IP1,
CALM3, DBIL5P, ARHGEF16, NR4A3, B3GNT3, ASPHD1, FAM229B, LRRC27, CENPK, EHD2, MIR203A, DBR1, CLBA1, ECSIT, ISY1-RAB43, LARP7, MIR3178, CPS1, CDK7, JAK3, PILRA, ADAT3, HTR2C, CTNND1, TLCD3A,
CKLF-CMTM1, HES7, LOC286190, PITX3, MIR3656, ATP6AP2, MOGAT1, HNRNPH3, COX5B, BAZ2B, HSDL2, ITGAE, FAM24B, GALNT13, LALBA, PALM2AKAP2, PRKAA2, MICAL1, CAVIN3, MCCC2, BEGAIN, MIR4724, RTL10, MIR4482, GP5,
FIP1L1, NDUFB3, FAM76A, DCAF16, TASOR, ANKRD34B, NFRKB, ECI1, PPBP, GARS1, FHIP1A, PDLIM5, COPA, DDX3Y, ABRACL, BLOC1S1-RDH5, LINC01621, KLHL21, TSLIG3A, DPH7, ATPSCKMT, HECTD4, GAMT, MIR4493, FXYD5,
GPD1L, HECA, KRTAP10-5, PIP4K2A, ATRNL1, CSMD2, NKTR, ADD3, LOC400620, FAM89B, MRI1, INSIG1, HOXC11, CLPSL2, PRKRA, INSYN1, MROH2A, EIF5, KIF16B, SHFL, KIAA1614, ARL6, GPBP1L1, NECAP2, H3C7,
LSM14A, ATP5MF, LINC00173, ABTB3, MVD, PPP1R2, PCBP4, MMUT, HRK, ABRAXAS1, CHRNB2, C10orf88, C14orf132, MUCL3, MTPAP, PGLYRP1, APC, ARPIN-AP3S2, MGAT4B, ANKK1, MIR874, FNDC3A, MIR3975, PLEKHA4, IMP3,
KCNQ4, CHST14, DDX11, PRDM9, APOC4-APOC2, PLAC9, AHSG, MAGEB3, PPP1R10, PLEKHG1, NCOR2, DHX15, PPP1R13L, L1CAM, DNAAF4, LOC728613, OXNAD1, LINC02817, GMPS, GALNT3, HVCN1, LHFPL4, KIF7, MGRN1, MST1,
MIRLET7BHG, MIER2, LOC642236, PEX39, MTX1, MIR451B, CALCB, CYTIP, DPF3, PBX1, HKDC1, POLR2A, CFAP47, ADAMTS2, COBL, GLA, BCL2L10, ITM2A, KCNK5, KLHL29, MED29, MIR181B1, KCTD14, DSTN, KATNA1,
EMC10, FERMT2, ABI2, CD2AP, DNTTIP2, INAFM1, IQGAP3, H2AC20, EN1, LOC100507564, BRIP1, GNB4, PODNL1, IQCB1, CORO7-PAM16, LZTFL1, CC2D2A, DPYSL5, CD1D, GREB1L, MAF1, PEX5L, HNRNPUL2, ATOH7, DENND4B,
DOK6, HERPUD1, EDEM2, ANK1, MAT2B, IL9R, MDN1, FAT4, ALG3, HCG18, CANT1, IPO7, PLBD1, H2AC6, BASP1-AS1, CRYZL1, LSM14B, CMTM3, PBK, LBX2, FBXW10, CYP1B1, NKX6-3, METTL15, GRAMD1B,
GAP43, CCDC110, AP5S1, HRH1, JAM3, RNF32-DT, FKBP15, BPGM, NECAB3, ADAM28, C16orf95, WDCP, NEK9, COPS2, PAN3-AS1, ERI1, CSTB, NDUFA5, H2AX, PHOSPHO1, SLF2, MAB21L2, EAF2, KCTD21, LINC03042,
MFGE8, FKBP9, HTATSF1, TOGARAM1, PRKN, CASK, PHYH, EIF4G3, HHATL, GBP7, GGPS1, IAPP, HBBP1, CISH, POLG, CST6, MIR146B, TEDC1, AAR2, JUN, PICALM, DSCAML1, MRPL13, ALAD, PLPP2,
LAMA2, LUC7L3, PAK4, MRTFA, PPM1J, FNDC8, JMJD4, LOC63930, ALKBH1, MGC72080, ARMC3, LOC284865, GET3, DPP4, AHI1, METTL16, CLN6, CCT7, KCTD8, ARMCX5-GPRASP2, HS6ST3, FAM241A, GEN1, LXN, LOC440700,
EXOC4, AKAP8, DND1, IPO5, PDIA2, ERLIN1, PGAP3, METTL13, CD2BP2, PLEK2, ISOC1, MALSU1, ESRRB, RAMAC, OPN3, GLRX2, FAM138E, FAM78A, CACNA1F, NDUFAF3, NKD1, MICOS10, MTRFR, PLEKHJ1, IL17D,
CWF19L2, NEK11, EDRF1, CAMK2D, P2RY11, BORCS5, NLGN3, CIMIP1, H4C6, MIR4679-2, PARD6A, NSMCE1, IFT74, PDCD2, MIR186, EIF3D, DDX39A, ALKAL1, FADS3, LOC643542, ARL2BP, LCN15, CCDC167, BANK1, ALDH5A1,
GUSBP2, ADAMTS12, LSP1, HCK, PABPC4L, ACBD6, ELAPOR2, DRAP1, EHBP1, HIP1R, PFKFB3, PMS2P5, ARHGAP35, ABCG2, CCNC, KCNB2, BAG5, NCEH1, CFAP97, KIF3B, IFT140, ANGEL1, PFDN2, LRRC25, GTF2F2

Link: http://www.ncbi.nlm.nih.gov/gene/4601
